Organism: Xenopus laevis
Source: Gene Ontology annotations
Aspect: cellular component
Evidence codes: IEA electronic annotation

Genes annotated directly: part of, IEA (5):
- lrp2.L
- notch2.L (notch 2 L homeolog)
- notch2.S (notch 2 S homeolog)
- tgfbr2l.L
- traf2.L

Further genes annotated to more specific terms (32):
- itga6.L (integrin subunit alpha 6 L homeolog)
- grin2b.S
- plxnb1.L (plexin B1 L homeolog)
- grin2a.L
- itga3.L (integrin subunit alpha 3 L homeolog)
- cd3g.S (CD3g molecule S homeolog)
- gabrb2.L
- itga2b.2.L (integrin, alpha 2b (platelet glycoprotein IIb of IIb/IIIa complex, antigen CD41), gene 2 L homeolog)
- gabbr1.L
- itga7.L (integrin subunit alpha 7 L homeolog)
- itga8.S (integrin subunit alpha 8 S homeolog)
- itga8.L (integrin subunit alpha 8 L homeolog)
- plxnb1.S (plexin B1 S homeolog)
- itga5.S (integrin subunit alpha 5 S homeolog)
- gabbr1.S
- itga9.L (integrin subunit alpha 9 L homeolog)
- itga4.L (integrin subunit alpha 4 L homeolog)
- itga2b.S (integrin subunit alpha 2b S homeolog)
- itgav.L (integrin subunit alpha V L homeolog)
- grin2a.S
- gabrb1.L
- grin1.S
- grin2c.L
- grin2b.L
- itga4.S (integrin subunit alpha 4 S homeolog)
- itga5.L (integrin subunit alpha 5 L homeolog)
- chrnb1.L
- gabrb3.S
- itga6.S (integrin subunit alpha 6 S homeolog)
- grin1.L
- itga11.S (integrin subunit alpha 11 S homeolog)
- itga2.L (integrin subunit alpha 2 L homeolog)

GO term: signaling receptor complex
Any protein complex that binds a signaling molecule such as a hormone, neurotransmitter, molecular pattern recognition receptor (PAMPs and DAMPS), or an intracellular messenger to initiate a change in cell function.
Identifier: GO:0043235
Parent terms: is a protein-containing complex
Child terms with annotated genes: semaphorin receptor complex (2); plasma membrane signaling receptor complex (27); GABA receptor complex (3)
